Gene list: TG(18:3(9Z,12Z,15Z)/16:0/18:4(6Z,9Z,12Z,15Z))
Species: Homo sapiens
Database: Harmonizome dataset HMDB Metabolites of Enzymes
Link: http://www.hmdb.ca/metabolites/HMDB55163
Set type: metabolite
Association: protein-metabolite associations by manual literature curation
Measurement: association by literature curation

Genes (34):
CEL, PNLIPRP1, MTTP, CD36, LIPA, PNLIP, MOGAT2, CPT2, MOGAT3, APOA4, PNLIPRP2, DGAT2, SLC27A1, LIPC, PLB1, APOA5, APOE, MOGAT1, LIPE, LPL, CPT1B, MGLL, PNPLA3, P4HB, CPT1A,
APOB, CES1, LIPG, LIPF, DGAT1, PNPLA4, APOC3, APOA1, CETP
